Set: Elevated immunoglobulin levels
Species: Homo sapiens
Database: Enrichr library DisGeNET
Set type: genes associated with a disease
Resource: https://www.disgenet.org

Genes (11):
- ELANE (elastase, neutrophil expressed)
- GBA1 (glucosylceramidase beta 1)
- NRAS (NRAS proto-oncogene, GTPase)
- PSMB8 (proteasome 20S subunit beta 8)
- PSTPIP1 (proline-serine-threonine phosphatase interacting protein 1)
- SETX (senataxin)
- SFTPA2 (surfactant protein A2)
- SFTPC (surfactant protein C)
- STING1 (stimulator of interferon response cGAMP interactor 1)
- TERT (telomerase reverse transcriptase)
- VPS45 (vacuolar protein sorting 45 homolog)
